Organism: Homo sapiens
Source: GenCC gene-disease validity submissions

Genes (1):
- BEST1 (bestrophin 1): limited (autosomal dominant, Ambry Genetics); strong (autosomal dominant, Labcorp Genetics (formerly Invitae)) PMID:613194 PMID:19853238

Disease: retinitis pigmentosa 50
Identifier: MONDO:0013175
